Organism: Xenopus laevis
Source: Gene Ontology annotations
Aspect: biological process
Evidence codes: ISS sequence or structural similarity

Genes annotated directly (1):
- far1.L (fatty acyl-CoA reductase 1 L homeolog): acts upstream of or within, ISS

GO term: wax biosynthetic process
The chemical reactions and pathways resulting in the formation of wax, which includes C16 and C18 fatty acids.
Identifier: GO:0010025
Synonyms: wax anabolism; wax biosynthesis; wax formation; wax synthesis
Parent terms: is a wax metabolic process; is a fatty acid derivative biosynthetic process
